ligase activity, forming carbon-carbon bonds
Arabidopsis thaliana, Gene Ontology annotations

Catalysis of the joining of two molecules via a carbon-carbon bond, with the concomitant hydrolysis of the diphosphate bond in ATP or a similar triphosphate.

Identifier: GO:0016885
Parent terms: is a ligase activity
Child terms with annotated genes: CoA carboxylase activity (9)
Aspect: molecular function
Evidence codes: IEA electronic annotation

Genes annotated directly (1):
- CAC2 (acetyl Co-enzyme a carboxylase biotin carboxylase subunit): enables, IEA

Further genes annotated to more specific terms (8):
ACC1, ACC2, accD, BCCP2, CAC1, CAC3, MCCA, MCCB
